Organism: Mus musculus
Source: Gene Ontology annotations
Aspect: biological process
Evidence codes: IDA direct assay; IEA electronic annotation; IMP mutant phenotype; ISO sequence orthology

Genes annotated directly (6):
- Apoh (apolipoprotein H): involved in, IEA; ISO
- Bcl2 (B cell leukemia/lymphoma 2): acts upstream of or within, IDA (negatively regulates myeloid cell apoptotic process) PMID:9202146
- Clec5a (C-type lectin domain family 5, member a): acts upstream of or within, IDA PMID:19074552
- Epo (erythropoietin): acts upstream of or within, IDA (negatively regulates myeloid cell apoptotic process) PMID:17981124
- Maea (macrophage erythroblast attacher): involved in, IEA; ISO
- Mif (macrophage migration inhibitory factor (glycosylation-inhibiting factor)): involved in, IMP PMID:11756671

Further genes annotated to more specific terms (14):
St6gal1 Fcgr2b Cxcr2 Selenos Nod2 Kitl Fcer1g Itpkb Il18 Ghsr Ccr5 Ccl5 Il3 Stat5a

GO term: negative regulation of myeloid cell apoptotic process
Any process that stops, prevents, or reduces the frequency, rate, or extent of a myeloid cell apoptotic process.
Identifier: GO:0033033
Synonyms: down regulation of myeloid cell apoptosis; down-regulation of myeloid cell apoptosis; downregulation of myeloid cell apoptosis
Parent terms: is a regulation of myeloid cell apoptotic process; is a negative regulation of apoptotic process
Regulates: negatively regulates myeloid cell apoptotic process
Child terms with annotated genes: negative regulation of mast cell apoptotic process (4); negative regulation of neutrophil apoptotic process (4); negative regulation of erythrocyte apoptotic process (1); negative regulation of macrophage apoptotic process (6)
